GO term: U12-type spliceosomal complex
Species: Rattus norvegicus
Database: Gene Ontology annotations
Description: Any spliceosomal complex that forms during the splicing of a messenger RNA primary transcript to excise an intron; the series of U12-type spliceosomal complexes is involved in the splicing of the majority of introns that contain atypical AT-AC terminal dinucleotides, as well as other non-canonical introns. The entire splice site signal, not just the terminal dinucleotides, is involved in determining which spliceosome utilizes the site.
Identifier: GO:0005689
Synonyms: minor (U12-type) spliceosomal complex; minor spliceosomal complex
Parent terms: is a spliceosomal complex
Child terms with annotated genes: U12-type precatalytic spliceosome (38); U12-type catalytic step 2 spliceosome (40)
Aspect: cellular component
Evidence codes: IBA biological aspect of ancestor; IEA electronic annotation; ISO sequence orthology

Genes annotated directly (7):
- Zmat5 (zinc finger, matrin type 5): part of, IBA; IEA; ISO
- Sf3b1 (splicing factor 3b, subunit 1): part of, IBA; IEA; ISO
- LOC120100604 (small nuclear ribonucleoprotein G-like): part of, IBA
- Rbm41 (RNA binding motif protein 41): part of, IBA
- Rnpc3 (RNA-binding region (RNP1, RRM) containing 3): part of, IBA; IEA; ISO
- Lsm7 (LSM7 homolog, U6 small nuclear RNA and mRNA degradation associated): part of, IBA
- Zcrb1 (zinc finger CCHC-type and RNA binding motif containing 1): part of, IEA; IBA; ISO

Genes annotated directly: part of, ISO (9):
- Phf5a (PHD finger protein 5A)
- Sf3b4 (splicing factor 3B subunit 4)
- Snrnp48 (small nuclear ribonucleoprotein U11/U12 subunit 48)
- Snrpd1 (small nuclear ribonucleoprotein D1 polypeptide)
- Snrpd3 (small nuclear ribonucleoprotein D3 polypeptide)
- Snrpe (small nuclear ribonucleoprotein polypeptide E)
- Snrpepl2 (small nuclear ribonucleoprotein polypeptide E like 2)
- Ybx1 (Y box binding protein 1)
- Zrsr2 (zinc finger (CCCH type), RNA binding motif and serine/arginine rich 2)

Genes annotated directly: part of, IEA; ISO (9):
- Sf3b6 (splicing factor 3B, subunit 6)
- Snrpf (small nuclear ribonucleoprotein polypeptide F)
- Snrpb (small nuclear ribonucleoprotein polypeptides B and B1)
- Scnm1 (sodium channel modifier 1)
- Snrpd2 (small nuclear ribonucleoprotein D2 polypeptide)
- Sf3b2 (splicing factor 3b, subunit 2)
- Sf3b5 (splicing factor 3b, subunit 5)
- Sf3b3 (splicing factor 3b, subunit 3)
- Dhx15 (DEAH-box helicase 15)

Genes annotated directly: part of, IBA; ISO (5):
- Snrpg (small nuclear ribonucleoprotein polypeptide G)
- Snrnp35 (small nuclear ribonucleoprotein U11/U12 subunit 35)
- Pdcd7 (programmed cell death 7)
- Snrnp25 (small nuclear ribonucleoprotein U11/U12 subunit 25)
- Snrpgl1 (small nuclear ribonucleoprotein polypeptide G like 1)

Further genes annotated to more specific terms (35):
Armc7, Bud13, Cdc5l, Cenatac, Cript, Crnkl1, Cwc15, Cwc22, Cwc27, Ddx23, Dhx16, Eftud2, Gpkow, Linc00176, Plrg1, Ppil2, Prpf3, Prpf31, Prpf4, Prpf4b, Prpf6, Prpf8, Rbm48, Rbmx2, Rnf113a1,
Sart1, Snip1, Snrnp200, Snrnp40, Snu13, Snw1, Srrm1, Srrm2, Txnl4b, Usp39
